IAH1 (Saccharomyces cerevisiae): relations recorded in curated interaction databases

IAH1 interacts with CCR4 (BioGRID) [PMID 29158339].